Gene list: superoxide anion generation
Species: Homo sapiens
Database: Harmonizome dataset GO Biological Process Annotations 2025
Description: The enzymatic generation of superoxide, the superoxide anion O2- (superoxide free radical), or any compound containing this species, by a cell in response to environmental stress, thereby mediating the activation of various stress-inducible signaling pathways. (Gene Ontology, GO_0042554)
Link: http://amigo.geneontology.org/amigo/term/GO:0042554
Set type: biological process
Association: gene-biological process associations from curated gene annotations
Measurement: association by literature curation

Genes (20):
- DUOX1 (dual oxidase 1)
- NOXA1 (NADPH oxidase activator 1)
- SH3PXD2A (SH3 and PX domains 2A)
- NOX4 (NADPH oxidase 4)
- RAC2 (Rac family small GTPase 2)
- RNASE1 (ribonuclease A family member 1, pancreatic)
- NCF2 (neutrophil cytosolic factor 2)
- TAFA4 (TAFA chemokine like family member 4)
- NOX1 (NADPH oxidase 1)
- CYBA (cytochrome b-245 alpha chain)
- AIFM2 (AIF family member 2, ferroptosis suppressor)
- NOX5 (NADPH oxidase 5)
- CYBB (cytochrome b-245 beta chain)
- ALOX12 (arachidonate 12-lipoxygenase, 12S type)
- NCF4 (neutrophil cytosolic factor 4)
- NOXO1 (NADPH oxidase organizer 1)
- NOX3 (NADPH oxidase 3)
- SH3PXD2B (SH3 and PX domains 2B)
- DUOX2 (dual oxidase 2)
- NCF1 (neutrophil cytosolic factor 1)
